GO term: anaphase-promoting complex-dependent catabolic process
Species: Canis lupus familiaris
Database: Gene Ontology annotations
Description: The chemical reactions and pathways resulting in the breakdown of a protein or peptide by hydrolysis of its peptide bonds, initiated by the covalent attachment of ubiquitin, with ubiquitin-protein ligation catalyzed by the anaphase-promoting complex, and mediated by the proteasome.
Identifier: GO:0031145
Synonyms: anaphase-promoting complex-dependent proteasomal ubiquitin-dependent protein breakdown; anaphase-promoting complex-dependent proteasomal ubiquitin-dependent protein catabolic process; anaphase-promoting complex-dependent proteasomal ubiquitin-dependent protein catabolism; anaphase-promoting complex-dependent proteasomal ubiquitin-dependent protein degradation; APC-dependent proteasomal ubiquitin-dependent protein catabolic process; APC-dependent proteasomal ubiquitin-dependent protein catabolism
Parent terms: is a proteasome-mediated ubiquitin-dependent protein catabolic process
Aspect: biological process
Evidence codes: IBA biological aspect of ancestor; IEA electronic annotation

Genes annotated directly (3):
- ANAPC10 (anaphase promoting complex subunit 10): involved in, IEA; IBA
- ANAPC4 (anaphase promoting complex subunit 4): involved in, IEA; IBA
- UBE2C (ubiquitin conjugating enzyme E2 C): involved in, IBA

Genes annotated directly: involved in, IEA (11):
ANAPC7, CDC26, FZR1, A0A8I3NFQ4, CDC20B, CDC23, ANAPC13, ANAPC2, ANAPC11, ANAPC16, UBE2S

Genes annotated directly: involved in, IBA; IEA (6):
ANAPC1, ANAPC5, CDC16, CDC20, CDC27, ECRG4
